Organism: Drosophila melanogaster
Source: FlyEnrichr library GO Biological Process 2018
Set type: genes annotated to a Gene Ontology biological process

Genes (124):
- sno (strawberry notch)
- CG9215 (uncharacterized protein)
- HDAC3 (Histone deacetylase 3)
- ftz (fushi tarazu)
- CG18764 (uncharacterized protein)
- Fer3 (48 related 3)
- Arp8 (Actin-related protein 8)
- Ubx (Ultrabithorax)
- ovo (ovo)
- HDAC1 (Histone deacetylase 1)
- Taf4 (TBP-associated factor 4)
- CG12609 (uncharacterized protein)
- Sp1 (Sp1)
- CG1647 (uncharacterized protein)
- CG2116 (uncharacterized protein)
- lbl (ladybird late)
- gce (germ cell-expressed bHLH-PAS)
- edl (ETS-domain lacking)
- lbe (ladybird early)
- nab (nab)
- CycE (Cyclin E)
- gro (groucho)
- Ets65A (Ets at 65A)
- nonA (no on or off transient A)
- bigmax (bigmax)
- CG30020 (uncharacterized protein)
- O-fut2 (O-fucosyltransferase 2)
- ATbp ((A+T)-stretch binding protein)
- eco (Establishment of cohesion)
- CG10321 (uncharacterized protein)
- CG9899 (uncharacterized protein)
- Med (Medea)
- dimm (dimmed)
- sim (single-minded)
- Fer2 (48 related 2)
- osa (osa)
- gcm (glial cells missing)
- spen (split ends)
- foxo (forkhead box, sub-group O)
- CG10431 (uncharacterized protein)
- rgr (regular)
- danr (distal antenna-related)
- Taf7 (TBP-associated factor 7)
- Arp5 (Actin-related protein 5)
- Hr78 (Hormone-receptor-like in 78)
- net (net)
- Nup133 (Nucleoporin 133kD)
- Sidpn (similar to Deadpan)
- Max (Max)
- kni (knirps)
- CG8388 (uncharacterized protein)
- Dref (DNA replication-related element factor)
- CrebB (Cyclic-AMP response element binding protein B)
- cas (castor)
- CG7963 (uncharacterized protein)
- CG3491 (uncharacterized protein)
- lmd (lame duck)
- CG14711 (uncharacterized protein)
- CG33557 (uncharacterized protein)
- CG8159 (uncharacterized protein)
- CG4318 (uncharacterized protein)
- Pfdn5 (Prefoldin 5)
- Kah (Kahuli)
- crm (cramped)
- pros (prospero)
- Nup153 (Nucleoporin 153kD)
- Ssdp (Sequence-specific single-stranded DNA-binding protein)
- Mitf (mitf)
- CG10669 (uncharacterized protein)
- Hr39 (Hormone receptor-like in 39)
- ouib (ouija board)
- Met (Methoprene-tolerant)
- csul (capsuleen)
- dysf (dysfusion)
- CG11788 (uncharacterized protein)
- sob (sister of odd and bowl)
- CG4424 (uncharacterized protein)
- HDAC6 (Histone deacetylase 6)
- dac (dachshund)
- CG11696 (uncharacterized protein)
- tai (taiman)
- kipf (kipferl)
- row (relative of woc)
- sage (salivary gland-expressed bHLH)
- rib (ribbon)
- peb (pebbled)
- CG3032 (uncharacterized protein)
- pho (pleiohomeotic)
- EAChm (Enhancer of Acetyltransferase Chameau)
- ush (u-shaped)
- CG31365 (uncharacterized protein)
- CG11695 (uncharacterized protein)
- HDAC4 (Histone deacetylase 4)
- Dlip3 (Dorsal interacting protein 3)
- Sap30 (SIN3-associated polypeptide 30)
- CG2712 (uncharacterized protein)
- CG31388 (uncharacterized protein)
- CG7386 (uncharacterized protein)
- bol (boule)
- dan (distal antenna)
- Alh (Alhambra)
- O-fut1 (O-fucosyltransferase 1)
- Iswi (Imitation SWI)
- Cyfip (Cytoplasmic FMR1 interacting protein)
- vri (vrille)
- Nup107 (Nucleoporin 107kD)
- CG12391 (uncharacterized protein)
- CG17612 (uncharacterized protein)
- gl (glass)
- spn-B (spindle B)
- Fmr1 (Fragile X messenger ribonucleoprotein 1)
- CG4730 (uncharacterized protein)
- az2 (az2)
- CG3815 (uncharacterized protein)
- msi (musashi)
- tor (torso)
- vas (vasa)
- crc (cryptocephal)
- CG10654 (uncharacterized protein)
- MED23 (Mediator complex subunit 23)
- sna (snail)
- Fer1 (48 related 1)
- mus301 (mutagen-sensitive 301)
- kn (knot)

Gene list: HmgZ
